# miR-411-5p.2

Organism: Homo sapiens
Source: TargetScan Human 7.2
Method: predicted from conserved seed matches in 3' UTRs; 8mer sites are usually the strongest, then 7mer-m8 and 7mer-A1

Predicted targets whose best site is 7mer-a1 (39):
- TNIK (TRAF2 and NCK interacting kinase)
- SURF4 (surfeit 4)
- ZDHHC14 (zDHHC palmitoyltransferase 14)
- VPS35 (VPS35 retromer complex component)
- SVEP1 (sushi, von Willebrand factor type A, EGF and pentraxin domain containing 1)
- CDC37L1 (cell division cycle 37 like 1, HSP90 cochaperone)
- PRPF40A (pre-mRNA processing factor 40A)
- ZNF664 (zinc finger protein 664)
- DVL3 (dishevelled segment polarity protein 3)
- HERPUD2 (HERPUD family member 2)
- LIFR (LIF receptor subunit alpha)
- EIF3J (eukaryotic translation initiation factor 3 subunit J)
- IDH2 (isocitrate dehydrogenase (NADP(+)) 2)
- DGKH (diacylglycerol kinase eta)
- AC005003.1
- GALNT13 (polypeptide N-acetylgalactosaminyltransferase 13)
- ITPK1 (inositol-tetrakisphosphate 1-kinase)
- RIC1 (RIC1 partner of RAB6A GEF complex)
- CYB5R2 (cytochrome b5 reductase 2)
- IQGAP2 (IQ motif containing GTPase activating protein 2)
- VGLL3 (vestigial like family member 3)
- HIPK2 (homeodomain interacting protein kinase 2)
- CTNND1 (catenin delta 1)
- ETFBKMT (electron transfer flavoprotein subunit beta lysine methyltransferase)
- SNAP29 (synaptosome associated protein 29)
- GATAD2B (GATA zinc finger domain containing 2B)
- FAM53C (family with sequence similarity 53 member C)
- OSBP (oxysterol binding protein)
- ZBTB16 (zinc finger and BTB domain containing 16)
- KMT2D (lysine methyltransferase 2D)
- MTHFD1 (methylenetetrahydrofolate dehydrogenase, cyclohydrolase and formyltetrahydrofolate synthetase 1)
- ADNP (activity dependent neuroprotector homeobox)
- DCLK1 (doublecortin like kinase 1)
- FNTB (farnesyltransferase, CAAX box, subunit beta)
- DCBLD2 (discoidin, CUB and LCCL domain containing 2)
- LAMTOR1 (late endosomal/lysosomal adaptor, MAPK and MTOR activator 1)
- RC3H1 (ring finger and CCCH-type domains 1)
- CHURC1-FNTB (CHURC1-FNTB readthrough)
- ITGB8 (integrin subunit beta 8)

Predicted targets whose best site is 7mer-m8 (45):
ABRAXAS2, AKAP5, ARHGAP5, ARNT2-DT, ARRDC3, CACHD1, CALML4, CAMKK2, CDH2, CELF1, CLEC11A, DCHS2, ENSG00000260007, EVI2A, FLT3, FNIP1, HMGN3, HOXD12, LRP12, MAML3, MAP3K1, MFRP, MPHOSPH8, MSL2, NUDT4,
PA2G4, PFKM, PLA2G15, PPTC7, RAB21, RANBP2, RUNX1T1, SEMA3A, SHANK2, SIRT7, SLC6A4, SP1, SP2, SPRY4, SSUH2, UBE2D1, UBE2W, WNT7A, YAF2, ZNRF3

Predicted targets whose best site is 8mer (66):
ADAMTS20, ADAMTS3, CCDC144A, CDH6, CLCN5, CLIP2, CPD, CPEB4, CSRNP3, DAAM2, EBF1, EGFR, ELFN1, ENSG00000256500, ENSG00000273217, ERBB4, FAM204A, FBXL3, FUT4, GK, GPR173, HLF, HSD17B4, KPNA2, LDLRAD4,
LPGAT1, LRRC57, LRRC59, MATN3, MBNL2, MOSMO, MSH6, MTA3, NFATC2IP, NIBAN2, NKAIN2, PFN1, PPP1R9A, PREX1, PXDC1, RAB3C, RAB9A, RAPGEF6, RHOB, RNF149, RP2, SCD5, SEC22C, SHROOM4, SMAD4,
SRGAP3, TAOK1, TECPR2, TGFBR2, TLCD2, TNRC6B, TPPP, UBA6, UBE2R2, USP25, USP32, USP6, VAMP7, ZBTB34, ZDHHC3, ZFX
